# hashimoto

Organism: Homo sapiens
Source: Harmonizome dataset GeneRIF Biological Term Annotations
Set type: biological term
Association: gene-biological term associations from literature-supported statements describing functions of genes
Measurement: association by literature curation

Genes (33):
BRAF, CTLA4, HGF, HLA-B, HLA-DRB1, HRAS, ICAM1, ICOS, IL10, IL18, IL4, IL6, KRAS, KRT19, LEP, NCOA4, NFKB1, NKX2-1, NOS3, NRAS, OGG1, PRKCE, PTCH1, PTPN22, RET,
SELENOS, SLC26A4, TG, TGFB1, TNF, TPO, TSHR, ZFAT
